PSG10P (pregnancy specific beta-1-glycoprotein 10, pseudogene)
Homo sapiens, LncTarD

Positively regulated targets (1):
- IL1RAP (interleukin 1 receptor accessory protein): Pre-eclampsia, ceRNA(miR-19a-3p), cell viability(+);cell migration(+);cell invasion(+); PMID 30370628
